Organism: Mus musculus
Source: miEAA, GO Annotations indirect mature

microRNAs (76):
mmu-let-7b-5p mmu-miR-1192 mmu-miR-124-3p mmu-miR-129-5p mmu-miR-138-5p mmu-miR-140-3p mmu-miR-144-3p mmu-miR-153-3p mmu-miR-15a-5p mmu-miR-15b-5p mmu-miR-16-1-3p mmu-miR-16-5p mmu-miR-17-5p mmu-miR-181a-5p mmu-miR-185-5p mmu-miR-18a-5p mmu-miR-18b-5p mmu-miR-1912-3p mmu-miR-195a-5p mmu-miR-19b-3p mmu-miR-1a-3p mmu-miR-200a-3p mmu-miR-203-5p mmu-miR-206-3p mmu-miR-222-3p
mmu-miR-297a-5p mmu-miR-298-5p mmu-miR-301b-3p mmu-miR-3093-5p mmu-miR-30a-5p mmu-miR-30c-5p mmu-miR-324-3p mmu-miR-329-3p mmu-miR-335-5p mmu-miR-340-5p mmu-miR-3473a mmu-miR-34b-5p mmu-miR-362-3p mmu-miR-362-5p mmu-miR-3971 mmu-miR-425-5p mmu-miR-434-3p mmu-miR-466d-5p mmu-miR-466f-3p mmu-miR-466h-5p mmu-miR-466i-5p mmu-miR-466j mmu-miR-466k mmu-miR-466l-5p mmu-miR-466m-5p
mmu-miR-466n-5p mmu-miR-466q mmu-miR-467f mmu-miR-495-3p mmu-miR-497a-5p mmu-miR-497b mmu-miR-503-3p mmu-miR-546 mmu-miR-615-5p mmu-miR-669c-3p mmu-miR-669c-5p mmu-miR-669f-3p mmu-miR-669m-5p mmu-miR-669n mmu-miR-672-3p mmu-miR-672-5p mmu-miR-680 mmu-miR-690 mmu-miR-709 mmu-miR-7212-3p mmu-miR-741-3p mmu-miR-758-3p mmu-miR-7b-5p mmu-miR-8118 mmu-miR-882
mmu-miR-9-5p

microRNA set: disordered domain specific binding (GO:0097718)
